# PMC9000960-elife-75668-fig11-data1.xlsx-TE Down-External Gene Name

Organism: Homo sapiens
Source: Enrichr library Rummagene signatures
Set type: gene sets mined from supplementary tables of open-access papers
Resource: https://rummagene.com/

Labelled down (49):
KLF10, FGD3, JUNB, REPS1, KIF2C, PTBP2, RAE1, DBN1, FXR2, DUSP1, ARRDC3, PTK7, SLC38A10, WDR91, H2BC18, PLCG1, CCNL1, POLRMT, COL5A1, ID2, ELF3, TCF12, GADD45B, MT-ND1, FLNA,
ITGB2, H2AC8, FLNC, COL4A1, FASN, ID1, NEDD9, PLEKHA7, COL5A2, MARK3, COL4A2, FN1, BHLHE40, JUN, PLEC, HES1, FLNB, MYH9, ID3, TIPARP, TXNIP, H2AC4, EDN2, GDF15

Study: PMC9000960
